Organism: Aspergillus nidulans FGSC A4
Source: Gene Ontology annotations
Aspect: molecular function
Evidence codes: IBA biological aspect of ancestor; IEA electronic annotation

Genes annotated directly (1):
- ANIA_00285: enables, IBA; IEA

GO term: 6-phosphogluconolactonase activity
Catalysis of the reaction: 6-O-phosphono-D-glucono-1,5-lactone + H2O = 6-phospho-D-gluconate + H+.
Identifier: GO:0017057
Parent terms: is a carboxylic ester hydrolase activity
